Organism: Bos taurus
Source: Gene Ontology annotations
Aspect: biological process
Evidence codes: IEA electronic annotation

Genes annotated directly (1):
- PGC (progastricsin): involved in, IEA

GO term: positive regulation of antibacterial peptide production
Any process that activates or increases the frequency, rate, or extent of antibacterial peptide production.
Identifier: GO:0002803
Synonyms: up regulation of antibacterial peptide production; up-regulation of antibacterial peptide production; upregulation of antibacterial peptide production
Parent terms: is a positive regulation of antimicrobial peptide production; is a regulation of antibacterial peptide production; is a positive regulation of defense response to bacterium
Regulates: positively regulates antibacterial peptide production
